Gene list: REACTOME_ANTIGEN_PRESENTATION_FOLDING_ASSEMBLY_AND_PEPTIDE_LOADING_OF_CLASS_I_MHC
Species: Mus musculus
Database: MSigDB 2026.2.Mm, Reactome pathways
Description: Antigen Presentation: Folding, assembly and peptide loading of class I MHC
Exact source: R-MMU-983170

Members (33):
Tapbp, H2-M1, Sec23a, Canx, H2-M3, H2-M11, Sec24c, H2-Q10, H2-Q7, H2-M10.4, Sec31a, H2-M10.1, Tap2, Sec13, Hspa5, Erap1, H2-M5, B2m, H2-M10.3, Sar1b, H2-T22, H2-M2, Sec24b, Sec24a, H2-M10.5,
Tap1, Pdia3, H2-M9, Bcap31, Calr, Sec24d, H2-M10.6, H2-M10.2
